trichodontoosseous syndrome
Xenopus laevis, Alliance of Genome Resources disease annotations

A syndrome characterized by curly kinky hair at birth, enamel hypoplasia, taurodontism, thickening of cortical bones and variable expression of craniofacial morphology that has material basis in heterozygous mutation in the DLX3 gene on chromosome 17q21.33.

Identifier: DOID:0111565
Synonyms: TDO; TDO syndrome; tricho-dento-osseous syndrome
Parent terms: is a autosomal dominant disease; is a syndrome; is a hair disease; is a dental enamel hypoplasia; is a Craniofacial Abnormalities
Evidence codes: IEA electronic annotation

Associated genes (2):
- dlx3.L (distal-less homeobox 3 L homeolog): implicated via orthology, IEA based on DLX3 (Hsa)
- dlx3.S (distal-less homeobox 3 S homeolog): implicated via orthology, IEA based on DLX3 (Hsa)
